Organism: Homo sapiens
Source: Harmonizome dataset GeneRIF Biological Term Annotations
Set type: biological term
Association: gene-biological term associations from literature-supported statements describing functions of genes
Measurement: association by literature curation

Genes (351):
ABCB1, ABCC1, ABCG5, ABCG8, ACE, ACE2, ACKR3, ACVR1, ADAM17, ADAMTS13, ADIPOQ, ADRA2A, ADRB2, ADRB3, AGER, AGTR1, AGTR2, AHSG, AKR1C3, AKT1, ALKBH7, ANGPT1, ANGPT2, ANGPTL4, ANXA3,
APLN, APLNR, APOA1, APOA5, APOBR, APP, ARHGAP35, ASS1, ATF2, ATXN3, AURKA, BACE1, BBC3, BCL2, BDNF, BGLAP, BIRC7, CAMP, CAT, CCL2, CCL3, CCL5, CCN2, CCND1, CD24,
CD40, CD44, CD47, CD6, CD69, CDKN2A, CETP, CFP, CIB1, CITED2, CKM, CLDN3, CLDN4, CLEC4G, COL1A1, COL1A2, COMT, CREB1, CRP, CSNK2A1, CST3, CUL3, CXCL1, CXCL2, CXCL8,
CXCR1, CXCR2, CYP2C19, CYP2C9, DDIT4, DDR1, DISC1, DLC1, DPP3, E2F1, ECE1, EDN1, EDNRA, EDNRB, EGR1, ENG, ENPP1, EPHA3, EPHA4, ERBB2, ERBB3, ERCC6, ERVW-1, ESR2, ETV4,
EXO1, F11R, FAAH, FABP9, FASN, FER, FGFR4, FHIT, FMR1, FOXM1, FOXO3, FTH1, FTO, GAS5, GATA3, GFPT2, GH1, GHSR, GIP, GNA13, GNAQ, GPBAR1, GSTA1, GSTM1, GSTT1,
GUCY2F, HAVCR2, HBA1, HEXD, HGF, HIF1A, HLA-A, HLA-G, HMGB1, HMMR, HSF1, HSP90AB1, HSPA13, HSPA5, HTR2A, ICAM1, IFNG, IFNL3, IFT38, IGF1, IGF1R, IGF2, IL10, IL18, IL1B,
IL4, IL6, IL6R, ILK, INSIG2, IQGAP1, IRAK2, IRAK3, IRF5, ITGA2B, ITGA4, ITGAM, ITGAV, ITGB2, ITGB3, JMJD6, JTB, KCNN4, KCNQ1, KDM4A, KEAP1, KIF11, KISS1, KLK6, KRAS,
LCN2, LEP, LEPQTL1, LEPR, LGALS3, LHX1, LPA, LRP5, LRRC1, LRRC4, LRRK2, LY6E, LYN, LYVE1, MAGEA4, MAP3K7, MAPK14, MAPK8, MC4R, MDK, MDM4, MEFV, MET, MIF, MIR146A,
MIR186, MIR195, MIR21, MIR221, MIR222, MIR24-1, MIR26B, MIR296, MIR30C1, MIR551B, MIR708, MMP2, MMP3, MPO, MRTFA, MSTN, MTDH, MTNR1B, MUC1, MYB, MYEOV, NAMPT, NANOG, NDRG2, NEK2,
NET1, NEWENTRY, NF1, NFE2L2, NFKB1, NGFR, NOD2, NOS3, NOTCH1, NOTCH3, NPPB, NR3C1, NTRK3, NUB1, OGG1, OPRM1, OXER1, P2RY12, PAPPA, PDK3, PDPK1, PEAK1, PEBP1, PGF, PIK3CA,
PINK1, PKN3, PLA2G10, PLA2G2A, PLA2G7, PLK1, PML, PNPLA3, POMC, PON1, POSTN, PPARD, PPARG, PPARGC1A, PPIA, PPP2CA, PPP2R2B, PRAF2, PRKN, PROM1, PSME1, PSME3, PTK2, PTPA, PTTG1,
PTX3, QKI, RAF1, RARRES2, RB1, RELA, RHOA, RHOB, RIPK1, RIPK3, RORC, RUNX1, RUNX1T1, S100A4, SCGB1A1, SCNN1A, SDCCAG8, SDHB, SELP, SEMA3A, SERPINE1, SFRP1, SH2B1, SHBG, SIRT1,
SIRT3, SKP2, SLC30A8, SLC5A7, SLC6A3, SLC6A4, SMAD4, SNAI1, SNAI2, SNCA, SOD1, SOST, SP1, SPHK1, SPP1, SRD5A1, SRPK1, SRPK2, STAT3, STMN1, TBX21, TCF7L2, TEK, TF, TFF2,
TFR2, TGM2, THBS1, TLR4, TNF, TNFRSF11B, TNFSF12, TNNI3, TNNT2, TNPO3, TP53, TRIM27, UBE2S, UBQLN2, UGT1A1, USP28, VASP, VCP, VDR, VEGFA, VWF, XIAP, XRCC4, ZC3H12A, ZEB1,
ZNF217

Gene list: intervention
An activity that produces an effect, or that is intended to alter the course of a disease in a patient or population. This is a general term that encompasses the medical, social, behavioral, and environmental acts that can have preventive, therapeutic, or palliative effects. (Experimental Factor Ontology, EFO_0002571)
